MED10
Homo sapiens, Enrichr library BioPlex 2017

Set type: proteins that physically interact with the named protein or belong to its complex
Resource: http://bioplex.hms.harvard.edu/

Genes (10):
BIRC5 CCNC CDK19 CDK8 MED1 MED18 MED19 MED21 MED7 TCL1B
